# Lysophosphatidic Acid/LPARs Signaling

Organism: Homo sapiens
Source: Enrichr library Elsevier Pathway Collection
Set type: genes taking part in a curated pathway
Resource: http://www.transgene.ru/disease-pathways/

Genes (36):
- JUN (Jun proto-oncogene, AP-1 transcription factor subunit)
- LPAR3 (lysophosphatidic acid receptor 3)
- PAK1 (p21 (RAC1) activated kinase 1)
- GNA12 (G protein subunit alpha 12)
- PPARG (peroxisome proliferator activated receptor gamma)
- RAP1A (RAP1A, member of RAS oncogene family)
- AKT1 (AKT serine/threonine kinase 1)
- FOS (Fos proto-oncogene, AP-1 transcription factor subunit)
- GNAQ (G protein subunit alpha q)
- RASGRP1 (RAS guanyl releasing protein 1)
- MAPK3 (mitogen-activated protein kinase 3)
- RAPGEF3 (Rap guanine nucleotide exchange factor 3)
- LPAR6 (lysophosphatidic acid receptor 6)
- LPAR4 (lysophosphatidic acid receptor 4)
- MAP2K2 (mitogen-activated protein kinase kinase 2)
- GNA13 (G protein subunit alpha 13)
- GNAS (GNAS complex locus)
- GNA11 (G protein subunit alpha 11)
- MTOR (mechanistic target of rapamycin kinase)
- LPAR1 (lysophosphatidic acid receptor 1)
- RAF1 (Raf-1 proto-oncogene, serine/threonine kinase)
- RHOA (ras homolog family member A)
- PLCB1 (phospholipase C beta 1)
- ROCK2 (Rho associated coiled-coil containing protein kinase 2)
- CCND1 (cyclin D1)
- STK11 (serine/threonine kinase 11)
- RAC1 (Rac family small GTPase 1)
- LPAR2 (lysophosphatidic acid receptor 2)
- PDPK1 (3-phosphoinositide dependent protein kinase 1)
- ENPP2 (ectonucleotide pyrophosphatase/phosphodiesterase 2)
- MAPK1 (mitogen-activated protein kinase 1)
- MAP2K1 (mitogen-activated protein kinase kinase 1)
- ROCK1 (Rho associated coiled-coil containing protein kinase 1)
- LPAR5 (lysophosphatidic acid receptor 5)
- RASGRF1 (Ras protein specific guanine nucleotide releasing factor 1)
- ITPR1 (inositol 1,4,5-trisphosphate receptor type 1)
